MAE1
Saccharomyces cerevisiae, YeastEnrichr library PPI Hubs BioGRID 2018

Set type: interaction partners of the named gene

Genes (78):
- ACC1 (acetyl-CoA carboxylase ACC1)
- ADA2 (chromatin-binding transcription regulator ADA2)
- ARO1 (pentafunctional protein ARO1p)
- BRE5 (Bre5p)
- CCT4 (chaperonin-containing T-complex subunit CCT4)
- CCT6 (chaperonin-containing T-complex subunit CCT6)
- CDC19 (pyruvate kinase CDC19)
- CLU1 (translation initiation factor 3 subunit CLU1)
- CMR1 (Cmr1p)
- CRM1 (exportin CRM1)
- DBP8 (ATP-dependent RNA helicase DBP8)
- DHH1 (DExD/H-box ATP-dependent RNA helicase DHH1)
- ECM29 (Ecm29p)
- EFT1 (elongation factor 2)
- ESP1 (separase)
- FAS1 (tetrafunctional fatty acid synthase subunit FAS1)
- GCN1 (Gcn1p)
- GCN20 (putative AAA family ATPase GCN20)
- GCN5 (histone acetyltransferase GCN5)
- GEA2 (Arf family guanine nucleotide exchange factor GEA2)
- GFA1 (glutamine--fructose-6-phosphate transaminase (isomerizing) GFA1)
- HHF1 (histone H4)
- HHF2 (histone H4)
- HHT1 (histone H3)
- HHT2 (histone H3)
- HSP104 (chaperone ATPase HSP104)
- HTB1 (histone H2B)
- HTB2 (histone H2B)
- ILS1 (isoleucine--tRNA ligase ILS1)
- ILV1 (threonine ammonia-lyase ILV1)
- LAP2 (bifunctional aminopeptidase/epoxide hydrolase)
- LAS17 (actin-binding protein LAS17)
- MIC60 (Mic60p)
- MLP2 (Mlp2p)
- MPT5 (Mpt5p)
- MSN5 (karyopherin MSN5)
- NFI1 (SUMO ligase NFI1)
- ORC1 (origin recognition complex subunit 1)
- PRE6 (proteasome core particle subunit alpha 4)
- PRS3 (ribose phosphate diphosphokinase subunit PRS3)
- PSA1 (mannose-1-phosphate guanylyltransferase)
- PSE1 (importin PSE1)
- PUF2 (Puf2p)
- REA1 (AAA family ATPase midasin)
- RPB2 (DNA-directed RNA polymerase II core subunit RPB2)
- RPC82 (DNA-directed RNA polymerase III subunit C82)
- RPL1A (60S ribosomal protein uL1 RPL1A)
- RPL30 (60S ribosomal protein eL30 RPL30)
- RPN1 (proteasome regulatory particle base subunit RPN1)
- RPN10 (proteasome regulatory particle base subunit RPN10)
- RPN11 (proteasome regulatory particle lid subunit RPN11)
- RPN2 (proteasome regulatory particle base subunit RPN2)
- RPN9 (proteasome regulatory particle lid subunit RPN9)
- RPS0A (40S ribosomal protein uS2 RPS0A)
- RVB1 (RuvB family ATP-dependent DNA helicase pontin)
- RVB2 (RuvB family ATP-dependent DNA helicase reptin)
- SAM1 (methionine adenosyltransferase SAM1)
- SAP155 (Sap155p)
- SBP1 (Sbp1p)
- SEC27 (coatomer subunit beta')
- SGF29 (Sgf29p)
- SIT4 (type 2A-related serine/threonine-protein phosphatase SIT4)
- SMK1 (mitogen-activated protein kinase SMK1)
- SSB2 (Hsp70 family ATPase SSB2)
- SSC1 (Hsp70 family ATPase SSC1)
- TEF1 (translation elongation factor EF-1 alpha)
- THS1 (threonine--tRNA ligase THS1)
- TMA46 (translation machinery-associated protein TMA46)
- TOM1 (E3 ubiquitin-protein ligase TOM1)
- TUB1 (alpha-tubulin TUB1)
- TUB2 (beta-tubulin)
- TUB3 (alpha-tubulin TUB3)
- UBP3 (mRNA-binding ubiquitin-specific protease UBP3)
- UBP8 (ubiquitin-specific protease UBP8)
- ULP1 (SUMO protease ULP1)
- URA2 (bifunctional carbamoylphosphate synthetase/aspartate transcarbamylase)
- URA7 (CTP synthase URA7)
- VMA1 (H(+)-transporting V1 sector ATPase subunit A)
